Organism: Homo sapiens
Source: Enrichr library Rare Diseases AutoRIF ARCHS4 Predictions
Set type: genes associated with a disease
Resource: https://amp.pharm.mssm.edu/geneshot/

Genes (200):
ABL1, ACIN1, ACTN4, ADGRA2, AFAP1, AFDN, AFF4, AMOTL1, ANKRD52, ANTXR1, AP2B1, AP3D1, APP, ARHGAP35, ARHGEF11, ARHGEF12, ARHGEF17, ASXL1, ATN1, ATP2A2, ATRN, BAG6, BCAR1, BLTP2, CANX,
CARM1, CDC42BPB, CHD4, CHPF, CHST3, CIC, CKAP5, CLIC4, CLTC, CNOT1, CNOT12, COL12A1, COL16A1, COL5A1, COL5A2, CTIF, CTNNA1, CTNND1, CYTH3, DAB2IP, DAG1, DDB1, DIDO1, DOCK1, DST,
DVL3, DYNC1H1, EFEMP2, EIF4G1, EP400, EPB41L2, ERF, EVC, EXT1, FAM168B, FBXL19, FERMT2, FKBP10, FLNA, FSTL1, FUBP3, GALNT2, GANAB, GBF1, GCN1, GPC1, GPR107, GTF2I, GTF3C1, HCFC1,
HDLBP, HEG1, HERC2, HMGXB3, HNRNPU, HNRNPUL1, HTT, HUWE1, ICMT, ILF3, INCENP, INPPL1, INTS1, IPO7, KDM3B, KDM5C, KHSRP, KIRREL1, KPNB1, LAMB1, LAMB2, LAMC1, LARP1, LMNB2, LRP1,
LRRC59, MACF1, MAP4, MCM3AP, MEGF8, MKI67, MLLT1, MPRIP, MRC2, MTCL2, MTOR, MYO1C, NCKAP1, NCOR2, NDST1, NEO1, NFATC4, NFE2L1, NID1, NOMO1, NOP9, NOTCH2, NPLOC4, NSD2, NUMA1,
NUP205, PARVA, PHRF1, PIP5K1A, PKD1P1, PLCG1, PLXNA1, PLXNB2, POFUT2, POLR2A, PRKDC, PRPF8, PRRC2A, PRRC2B, PTK7, PTMS, PTPN11, PTPRS, PXDN, RAD23B, RAI1, RP11-958N24.1, RRBP1, SBF1, SCAF1,
SCARF2, SCRIB, SEC16A, SEC61A1, SELENON, SERPINH1, SH3BP4, SH3PXD2A, SH3PXD2B, SKI, SLC12A4, SLC39A7, SLC4A2, SMG5, SMG6, SNRNP200, SPTAN1, SPTBN1, SRCAP, SREBF2, SRRM2, SUPT6H, SYDE1, TANC1, TAOK2,
TASOR2, TCF20, TEAD1, TIMP2, TMEM63B, TNPO1, TNPO2, TRIO, TRIP12, TRRAP, TTYH3, U2AF2, UBA1, UBFD1, UBR4, UGGT1, UPF1, URB1, VCL, WDFY3, WNK1, YAP1, ZC3H7B, ZCCHC14, ZNF664

Gene set: Edinburgh malformation syndrome
